# response to ecdysone (GO:0035075)

Organism: Drosophila melanogaster
Source: FlyEnrichr library GO Biological Process GeneRIF
Set type: genes linked to the term through PubMed papers that mention both

Genes (9):
- 192347
- ban
- Cyp6g2 (Cytochrome P450 6g2)
- Cyp6u1 (Cytochrome P450 6u1)
- DopEcR (Dopamine/Ecdysteroid receptor)
- Gclc (Glutamate-cysteine ligase catalytic subunit)
- Sgs3 (Salivary gland secretion 3)
- wts (warts)
- yki (yorkie)
